# RPS6KB2 (ribosomal protein S6 kinase B2)

Organism: Homo sapiens
Source: KEA3, mentha library
Content: binding partners from mentha

Interacting proteins (198):
ACP3, ACTA1, ACTG1, AIFM1, ALB, ALG1, ANKMY2, ANXA2, ATP1A1, ATP5F1A, BAG2, BRAF, BTK, BUD23, CAD, CAPRIN1, CAPZA1, CCDC124, CCT2, CCT3, CCT4, CCT5, CCT6A, CCT7, CCT8,
CDC37, CDC45, CDC5L, CFL1, CLNS1A, COASY, CSNK2B, DDB1, DDX1, DDX17, DDX3X, DDX5, DDX6, DHX9, DNAJA1, DNAJA2, DNAJB1, DNAJC7, EEF1A1, EEF1G, EEF2K, EIF2S2, EIF3B, EP300, EWSR1,
FBXO25, FKBP5, FKBP8, FUS, G3BP1, GDF5, GTF2I, HAT1, HLA-A, HNRNPA1, HNRNPA2B1, HNRNPK, HNRNPM, HNRNPU, HSP90AA1, HSP90AB1, HSPA14, HSPA1A, HSPA4L, HSPA5, HSPA6, HSPA8, HSPA9, HSPD1, HSPH1,
IGF2BP1, IKBKG, IPO5, IPO7, IQGAP1, JUN, KAT2B, KIF2A, KIF5B, KRT1, KRT10, KRT13, KRT14, KRT16, KRT2, KRT5, KRT6A, KRT9, LRPPRC, LRRC15, LTV1, LYN, LYZ, MAGED1, MAGED2,
MAPK8IP2, MCM3, MOV10, MRPS22, MSH6, MYO1C, NEDD4L, NME3, NONO, NPM1, NPY4R, NUCLEOLIN, NUDC, NXF1, PCBP1, PCMT1, PCNA, PDCD4, PHGDH, POLDIP3, PPM1G, PPP2CA, PPP2R1A, PPP2R2A, PPP6R1,
PPP6R3, PRDX1, PRKCE, PRMT1, PRSS3, PSMC1, PSMC2, PSMC3, PSMD3, PSPC1, PTGES3, RBBP7, RPL13, RPL14, RPL17, RPL19, RPL22L1, RPL23A, RPL24, RPL26, RPL8, RPN1, RPS14, RPS17, RPS18,
RPS19, RPS2, RPS25, RPS3, RPS3A, RPS4X, RPS5, RPS6, RPS7, RPS8, RTCB, RUVBL1, RUVBL2, SERBP1, SFPQ, SHROOM3, SINHCAF, SLC25A5, SLC3A2, SNRPB, SNRPE, SNW1, SRC, SRPK1, SSR1,
STRBP, STUB1, SUGT1, SYK, TAF15, TCP1, TFAM, TIMM50, TUBA1B, TUBA1C, TUBB, TUBB3, TUBB4B, TUBB6, TUFM, USP7, USP9X, WRNIP1, XRCC5, YBX1, YTHDF2, YWHAH, YWHAQ
